amine transmembrane transporter activity
Pseudomonas aeruginosa PAO1, Gene Ontology annotations

Enables the transfer of amines, including polyamines, from one side of a membrane to the other. Amines are organic compounds that are weakly basic in character and contain an amino (-NH2) or substituted amino group.

Identifier: GO:0005275
Synonyms: amine/polyamine transmembrane transporter activity; amino acid-polyamine transmembrane transporter activity
Parent terms: is a transmembrane transporter activity
Child terms with annotated genes: ethanolamine transmembrane transporter activity (1)
Aspect: molecular function
Evidence codes: IBA biological aspect of ancestor; IDA direct assay

Genes annotated directly (9):
- betT1 (choline transporter BetT): enables, IDA PMID:21478341
- PA3933 (choline transporter): enables, IDA PMID:21478341
- PA5094 (ABC transporter ATP-binding protein): enables, IBA
- PA5095 (ABC transporter permease): enables, IBA
- PA5291 (choline transporter): enables, IDA PMID:18156257
- PA5376 (ABC transporter ATP-binding protein): enables, IDA PMID:19919675; IBA
- PA5377 (ABC transporter permease): enables, IDA PMID:19919675; IBA
- PA5378 (hypothetical protein): enables, IDA PMID:19919675
- PA5388 (hypothetical protein): enables, IDA PMID:19919675

Further genes annotated to more specific terms (1):
PA1491
